Organism: Pseudomonas aeruginosa PAO1
Source: Gene Ontology annotations
Aspect: molecular function
Evidence codes: IEA electronic annotation

Genes annotated directly (1):
- PA3754 (hypothetical protein): enables, IEA

GO term: coenzyme A diphosphatase activity
Catalysis of the reaction: an acyl-coenzyme A or its derivatives + H2O = adenosine 3',5'-bisphosphate + an acyl-4'-phosphopantetheine + 2 H+. This reaction can also use coenzyme A as a substrate.
Identifier: GO:0010945
Parent terms: is a pyrophosphatase activity
